Organism: Mus musculus
Source: Alliance of Genome Resources curated wild-type expression
Aspect: anatomical structure

Genes expressed here (19):
- Nhlrc2 (NHL repeat containing 2): (TS23, RNA in situ) PMID:21267068
- Chst15 (carbohydrate sulfotransferase 15): (TS23, RNA in situ) PMID:21267068
- Tubb3 (tubulin, beta 3 class III): (TS22, immunohistochemistry) PMID:33905720; (TS20, immunohistochemistry) PMID:33905720; 3 more
- Pafah1b3 (platelet-activating factor acetylhydrolase, isoform 1b, subunit 3): (TS25, RNA in situ) PMID:22522921
- Slc25a39 (solute carrier family 25, member 39): (TS23, RNA in situ) PMID:21267068
- Eya2 (EYA transcriptional coactivator and phosphatase 2): (TS20, knock-in reporter) PMID:33715274
- Zdhhc2 (zinc finger, DHHC domain containing 2): (TS23, RNA in situ) PMID:21267068
- Sncg (synuclein, gamma): (TS28, immunohistochemistry) PMID:14585981
- Ptprg (protein tyrosine phosphatase receptor type G): (TS22, knock-in reporter) PMID:16782895
- Pvalb (parvalbumin): (TS28, immunohistochemistry) PMID:17150206
- Pafah1b2 (platelet-activating factor acetylhydrolase, isoform 1b, subunit 2): (TS25, RNA in situ) PMID:22522921
- Arf4 (ARF GTPase 4): (TS23, RNA in situ) PMID:21267068
- Pafah1b1 (platelet-activating factor acetylhydrolase, isoform 1b, subunit 1): (TS25, RNA in situ) PMID:22522921
- Fgf1 (fibroblast growth factor 1): (TS22, RNA in situ) PMID:16123981
- Plac8 (placenta-specific 8): (TS23, RNA in situ) PMID:21267068
- Casz1 (castor zinc finger 1): (TS20, RNA in situ) PMID:12351199
- Anks1 (ankyrin repeat and SAM domain containing 1): (TS23, RNA in situ) PMID:21267068
- Nefm (neurofilament, medium polypeptide): (TS18, immunohistochemistry) PMID:10707970
- Cntn2 (contactin 2): (TS20, immunohistochemistry) PMID:8089271

Structure: oculomotor nerve
Identifier: EMAPA:17574
Parent terms: is a cranial nerve
